Organism: Drosophila melanogaster
Source: Alliance of Genome Resources disease annotations
Evidence codes: IEA electronic annotation

Associated genes (7):
- Fs (Follistatin): implicated via orthology, IEA based on Fst (Mmu)
- ste24b (ste24b prenyl protease type I): implicated via orthology, IEA based on STE24 (Sce), ZMPSTE24 (Hsa)
- Fatp3 (Fatty acid transport protein 3): implicated via orthology, IEA based on Slc27a4 (Mmu)
- ste24a (prenyl protease type I): implicated via orthology, IEA based on STE24 (Sce), ZMPSTE24 (Hsa)
- ste24c (ste24c prenyl protease type I): implicated via orthology, IEA based on STE24 (Sce), ZMPSTE24 (Hsa)
- Fatp1 (Fatty acid transport protein 1): implicated via orthology, IEA based on Slc27a4 (Mmu)
- CG7573 (uncharacterized protein): implicated via orthology, IEA based on STE24 (Sce), ZMPSTE24 (Hsa)

Further genes annotated to more specific terms (2):
Lam, LamC

Disease: restrictive dermopathy
A skin disease characterized by thin, tightly adherent translucent skin with erosions at flexure sites, superficial vessels, typical facial dysmorphism, and generalized joint ankylosis. Prenatal signs may include intrauterine growth retardation, reduced fetal movements, polyhydramnios, and premature rupture of the membranes. Most infants die within the first week of life.
Identifier: DOID:0060762
Synonyms: fetal hypokinesia sequence due to restrictive dermopathy; hyperkeratosis-contracture syndrome; infantile restrictive dermopathy; lethal restrictive dermopathy; lethal tight skin contracture syndrome; tight skin contracture syndrome
Parent terms: is a Skin Abnormalities; is a Laminopathies; is a Contracture
Child terms with annotated genes: restrictive dermopathy 1 (4); restrictive dermopathy 2 (2)
